JUN (Homo sapiens): relations recorded in curated interaction databases (part 1 of 3)

JUN interacts with AAMP (BIND) [PMID 15546613]; AASDHPPT (IntAct) [PMID 25609649]; AATF (IntAct) [PMID 25609649]; ABCD3 (IntAct) [PMID 25609649]; ABCE1 (IntAct) [PMID 25609649]; ABCF1 (IntAct) [PMID 25609649]; ABCF2 (IntAct) [PMID 25609649]; ABHD2 (BIND) [PMID 15546613, 15688015]; ABL1 (BioGRID/HPRD) [PMID 10637231, 18619508, 19818398]; ACAA1 (IntAct) [PMID 25609649]; ACAD11 (IntAct) [PMID 25609649]; ACADM (IntAct) [PMID 25609649]; ACD (BIND) [PMID 15546613]; ACLY (IntAct) [PMID 25609649]; ACR (BIND) [PMID 15546613]; ACSL3 (IntAct) [PMID 25609649]; ACTA2 (IntAct) [PMID 25609649]; ACTB (IntAct) [PMID 25609649]; ACTL6A (IntAct) [PMID 25609649]; ACTN1 (IntAct) [PMID 25609649]; ACTR1A (IntAct) [PMID 25609649]; ADAMTS6 (BIND) [PMID 15546613]; ADAR (IntAct) [PMID 25609649]; ADARB1 (IntAct) [PMID 32814053]; ADCY1 (BIND) [PMID 15546613].
JUN interacts with ADD1 (IntAct) [PMID 25609649]; ADD3 (IntAct) [PMID 25609649]; ADIPOQ (BIND) [PMID 15546613]; ADNP (IntAct) [PMID 25609649]; ADRM1 (IntAct) [PMID 25609649]; ADSL (IntAct) [PMID 25609649]; AEN (BIND) [PMID 15546613, 15688015]; AFDN (IntAct) [PMID 25609649]; AFG1L (BIND) [PMID 15546613]; AFG2B (IntAct) [PMID 25609649]; AFG3L2 (IntAct) [PMID 25609649]; AGAP3 (IntAct) [PMID 25609649]; AHCY (IntAct) [PMID 25609649]; AHCYL1 (IntAct/BioGRID) [PMID 25609649, 33961781]; AHCYL2 (IntAct/BioGRID) [PMID 28514442]; AHSA1 (IntAct) [PMID 25609649]; AIFM1 (IntAct) [PMID 25609649]; AIM2 (IntAct/BioGRID) [PMID 25665578]; AIMP1 (IntAct) [PMID 25609649]; AIMP2 (IntAct) [PMID 25609649]; AK2 (IntAct) [PMID 25609649]; AKAP12 (BIND) [PMID 15546613]; AKAP5 (BioGRID) [PMID 31182485]; AKT1 (BIND) [PMID 15546613]; AKT1S1 (BIND) [PMID 15546613].
JUN interacts with ALDH18A1 (IntAct) [PMID 25609649]; ALDH1B1 (IntAct) [PMID 25609649]; ALDH2 (IntAct) [PMID 25609649]; ALDH5A1 (IntAct) [PMID 25609649]; ALDH7A1 (IntAct) [PMID 25609649]; ALDH8A1 (BIND) [PMID 15546613]; ALDOA (IntAct) [PMID 25609649]; ALKBH5 (IntAct) [PMID 25609649]; ALOX5AP (BIND) [PMID 15546613]; ALPI (IntAct) [PMID 25609649]; ALYREF (IntAct) [PMID 25609649]; AMELX (BIND) [PMID 15546613]; AMOT (IntAct) [PMID 25609649]; ANAPC10 (IntAct) [PMID 25609649]; ANKHD1 (IntAct) [PMID 25609649]; ANKRD17 (IntAct) [PMID 25609649]; ANKRD26 (IntAct) [PMID 25609649]; ANKRD42 (IntAct) [PMID 25609649]; ANP32A (IntAct) [PMID 25609649]; ANP32B (IntAct) [PMID 25609649]; ANXA11 (IntAct) [PMID 25609649]; ANXA2 (IntAct) [PMID 25609649]; AP1B1 (BIND/IntAct) [PMID 15546613, 25609649]; AP1G1 (BioGRID) [PMID 17538020]; AP2A1 (IntAct) [PMID 25609649].
JUN interacts with AP2B1 (IntAct) [PMID 25609649]; AP2M1 (IntAct) [PMID 25609649]; AP2S1 (IntAct) [PMID 25609649]; AP3B1 (IntAct) [PMID 25609649]; AP3M1 (IntAct) [PMID 25609649]; APC (BIND) [PMID 15546613]; APEX1 (IntAct/BioGRID) [PMID 25609649, 34079125]; APLP2 (IntAct/BioGRID) [PMID 20195357, 20936779]; APOA1 (BIND) [PMID 15546613, 15806162]; APOA2 (IntAct/BioGRID) [PMID 25609649]; APOD (IntAct) [PMID 25609649]; APP (IntAct/BioGRID) [PMID 20195357, 32814053]; AR (BIND/IntAct/DIP/BioGRID/HPRD) [PMID 8798722, 9211894, 9591784, 11518798, 15546613, 33640491]; ARCN1 (IntAct) [PMID 25609649]; ARF1 (IntAct) [PMID 25609649]; ARGLU1 (IntAct) [PMID 25609649]; ARHGAP11A (BIND) [PMID 15546613, 15688015]; ARHGAP22 (IntAct/BioGRID) [PMID 28514442, 33961781]; ARHGAP4 (BIND) [PMID 15546613]; ARHGDIA (IntAct) [PMID 25609649]; ARHGEF19 (BIND) [PMID 15546613]; ARHGEF39 (BIND) [PMID 15546613]; ARHGEF5 (BIND) [PMID 15546613]; ARID1A (IntAct) [PMID 25609649]; ARID3B (IntAct/BioGRID) [PMID 25609649].
JUN interacts with ARIH1 (IntAct/BioGRID) [PMID 25609649, 27565346, 28514442, 33961781]; ARK2N (IntAct) [PMID 25609649]; ARL1 (IntAct) [PMID 25609649]; ARNT (BioGRID) [PMID 19203995]; ARNT2 (BIND) [PMID 15546613, 15688015]; ARPC4 (BIND/IntAct) [PMID 15546613, 25609649]; ARRB1 (IntAct/BioGRID) [PMID 20936779]; ARSJ (IntAct) [PMID 25609649]; ASB7 (IntAct) [PMID 25609649]; ASCC2 (BIND) [PMID 15546613]; ASCL4 (IntAct) [PMID 25609649]; ASF1A (BioGRID) [PMID 23602572]; ASIC2 (BIND) [PMID 15546613]; ASIC4 (BIND) [PMID 15546613]; ASNS (BIND/IntAct) [PMID 15546613, 25609649]; ASPDH (IntAct) [PMID 25609649]; ATAD3A (IntAct) [PMID 25609649]; ATAD3B (IntAct) [PMID 25609649]; ATF1 (IntAct/HPRD) [PMID 8570175, 25609649]; ATF2 (BIND/IntAct/BioGRID/HPRD) [PMID 1827203, 2320002, 8027667, 9445037, 9671405, 10207054 and 14 more]; ATF3 (BIND/IntAct/DIP/BioGRID/HPRD) [PMID 1827203, 8622660, 8649793, 10327051, 12805554, 14667575 and 6 more]; ATF4 (IntAct/DIP/BioGRID/HPRD) [PMID 1827203, 20936779, 23661758, 25241761]; ATF7 (BIND/IntAct/BioGRID) [PMID 12805554, 20102225, 25609649, 26496610, 35271311]; ATM (BIND) [PMID 15546613, 15806162]; ATP1A1 (IntAct) [PMID 25609649].
JUN interacts with ATP1B1 (BIND) [PMID 15546613]; ATP2A1 (IntAct) [PMID 25609649]; ATP2A2 (IntAct) [PMID 25609649]; ATP5F1A (IntAct) [PMID 25609649]; ATP5F1B (IntAct) [PMID 25609649]; ATP5F1C (IntAct) [PMID 25609649]; ATP5PB (IntAct) [PMID 25609649]; ATP5PO (IntAct) [PMID 25609649]; ATP6AP1 (BIND) [PMID 15546613]; ATP6V1A (IntAct) [PMID 25609649]; ATP6V1B1 (IntAct) [PMID 25609649]; ATP6V1B2 (IntAct) [PMID 25609649]; ATP6V1E1 (IntAct) [PMID 25609649]; ATP6V1G1 (IntAct) [PMID 25609649]; ATXN2 (IntAct) [PMID 25609649]; ATXN2L (BioGRID) [PMID 24981860]; AURKA (IntAct) [PMID 25609649]; AURKB (BIND/IntAct) [PMID 15546613, 25609649]; BACH2 (BIND/BioGRID) [PMID 12805554, 33961781]; BANP (IntAct/BioGRID) [PMID 25609649]; BARD1 (IntAct) [PMID 25609649]; BATF (BIND/IntAct/BioGRID/HPRD) [PMID 8570175, 12805554, 20102225, 23661758]; BATF2 (IntAct/DIP/BioGRID) [PMID 19074269, 23661758]; BATF3 (BIND/IntAct/BioGRID) [PMID 10878360, 12805554, 20102225, 23661758, 25609649, 28514442 and 2 more]; BAX (BIND) [PMID 15546613].
JUN interacts with BBC3 (BIND) [PMID 15546613]; BBS7 (IntAct/BioGRID) [PMID 20195357]; BCAS2 (IntAct) [PMID 25609649]; BCCIP (BIND) [PMID 15546613, 16007074]; BCL2 (BIND) [PMID 15546613]; BCL2L11 (BIND) [PMID 15546613]; BCL3 (BioGRID/HPRD) [PMID 10497212]; BCL6 (BioGRID/HPRD) [PMID 12165517]; BEND4 (IntAct/BioGRID) [PMID 25609649]; BGLAP (BIND) [PMID 15546613]; BID (BIND) [PMID 15546613]; BIK (BIND) [PMID 15546613]; BIRC2 (BIND) [PMID 15546613, 15806162]; BIRC3 (BIND) [PMID 15546613, 15806162]; BIRC5 (BIND) [PMID 15546613]; BLM (BioGRID) [PMID 23750012, 30044990]; BLMH (IntAct) [PMID 25609649]; BLTP3A (IntAct) [PMID 25609649]; BLVRB (BIND) [PMID 15546613]; BMAL1 (IntAct/BioGRID) [PMID 27173435]; BMP15 (BIND) [PMID 15546613]; BNIP1 (BIND) [PMID 15546613]; BPIFA1 (IntAct) [PMID 25609649]; BPIFB4 (BIND) [PMID 15546613]; BRCA1 (BIND/IntAct/DIP/BioGRID/HPRD) [PMID 12080089, 25609649].
JUN interacts with BRCC3 (BIND) [PMID 15546613]; BRD2 (BIND/IntAct) [PMID 15546613, 25609649]; BRD3 (IntAct) [PMID 25609649]; BRD4 (IntAct/BioGRID) [PMID 25609649, 31239290]; BRD8 (BIND) [PMID 15546613]; BRINP2 (BIND) [PMID 15546613]; BRIX1 (IntAct) [PMID 25609649]; BTAF1 (IntAct) [PMID 25609649]; BTG1 (BIND) [PMID 15674337]; BTRC (BIND) [PMID 15546613, 16007074]; BUB3 (IntAct) [PMID 25609649]; BUD31 (IntAct) [PMID 25609649]; BYSL (IntAct) [PMID 25609649]; C11orf98 (IntAct) [PMID 25609649]; C14orf119 (BioGRID) [PMID 35271311]; C15orf40 (BIND) [PMID 15546613, 15688015]; C18orf63 (IntAct) [PMID 25609649]; C1QBP (IntAct) [PMID 25609649]; C1QTNF2 (BIND) [PMID 15546613]; C1orf131 (IntAct) [PMID 25609649]; C1orf35 (BIND/IntAct) [PMID 15546613, 25609649]; C20orf141 (BIND) [PMID 15546613]; C7orf50 (IntAct) [PMID 25609649]; CA2 (IntAct) [PMID 25609649]; CACFD1 (BIND) [PMID 15546613].
JUN interacts with CACNB3 (BIND) [PMID 15546613]; CACYBP (IntAct) [PMID 25609649]; CAD (IntAct) [PMID 25609649]; CAGE1 (BIND) [PMID 15546613]; CALD1 (IntAct) [PMID 25609649]; CALR (IntAct) [PMID 25609649]; CAMK2A (BIND) [PMID 15546613]; CAMK2D (IntAct) [PMID 25609649]; CAND1 (IntAct) [PMID 25609649]; CANX (IntAct) [PMID 25609649]; CAP1 (IntAct) [PMID 25609649]; CAPRIN1 (IntAct) [PMID 25609649]; CAPZA1 (IntAct) [PMID 25609649]; CAPZB (IntAct) [PMID 25609649]; CASP9 (BioGRID) [PMID 23678002]; CAV1 (BIND) [PMID 15546613]; CAV2 (BIND) [PMID 15546613]; CAVIN1 (IntAct/BioGRID) [PMID 27173435]; CBFB (IntAct) [PMID 20195357]; CBR1 (IntAct) [PMID 25609649]; CBX3 (IntAct) [PMID 25609649]; CBX4 (BioGRID) [PMID 24981860]; CBX5 (IntAct) [PMID 25609649]; CBX8 (IntAct) [PMID 25609649]; CC2D1A (IntAct) [PMID 25609649].
JUN interacts with CCAR2 (IntAct) [PMID 25609649]; CCDC14 (BIND) [PMID 15546613]; CCDC47 (IntAct) [PMID 25609649]; CCDC85A (BioGRID) [PMID 33961781]; CCDC93 (IntAct/BioGRID) [PMID 27173435]; CCDC97 (IntAct/BioGRID) [PMID 28514442, 33961781]; CCL2 (BIND) [PMID 15546613]; CCL27 (BIND) [PMID 15546613]; CCN2 (BIND) [PMID 15546613]; CCNA2 (BIND) [PMID 15546613]; CCNB1 (BIND/IntAct) [PMID 15546613, 25609649]; CCND1 (BIND/BioGRID) [PMID 10567390, 15546613, 15806162]; CCND2 (BIND) [PMID 15546613]; CCNDBP1 (IntAct/BioGRID) [PMID 26186194, 28514442, 33961781]; CCNO (BIND) [PMID 15546613]; CCT2 (IntAct) [PMID 25609649]; CCT3 (IntAct) [PMID 25609649]; CCT4 (IntAct) [PMID 25609649]; CCT5 (IntAct) [PMID 25609649]; CCT6A (IntAct) [PMID 25609649]; CCT7 (IntAct) [PMID 25609649]; CCT8 (IntAct) [PMID 25609649]; CD209 (BIND) [PMID 15546613]; CD82 (BIND) [PMID 15546613, 15806162]; CDC14B (BIND) [PMID 15546613].
JUN interacts with CDC20 (BIND) [PMID 15546613]; CDC27 (BIND) [PMID 15546613]; CDC37 (IntAct) [PMID 25609649]; CDC42 (IntAct) [PMID 25609649]; CDC42EP5 (BIND) [PMID 15546613]; CDC5L (IntAct) [PMID 25609649]; CDC6 (BIND) [PMID 15546613]; CDC73 (IntAct) [PMID 25609649]; CDCA3 (BIND) [PMID 15546613]; CDH1 (BIND) [PMID 15546613]; CDH13 (BIND) [PMID 15546613]; CDK1 (BIND/IntAct) [PMID 15546613, 16007074, 25609649]; CDK11A (IntAct) [PMID 25609649]; CDK12 (IntAct) [PMID 25609649]; CDK14 (BIND) [PMID 15546613]; CDK4 (BIND) [PMID 15546613]; CDK7 (BIND) [PMID 15546613]; CDKN1A (BIND/BioGRID) [PMID 15546613, 20102411, 33572115]; CDKN1B (BIND) [PMID 15546613]; CDKN2A (BIND) [PMID 15546613]; CEBPA (BioGRID) [PMID 17082780]; CEBPB (BIND/IntAct/BioGRID) [PMID 15546613, 25609649]; CEBPE (BIND/IntAct/BioGRID) [PMID 12805554, 23661758]; CEBPG (IntAct/BioGRID) [PMID 23661758, 33961781]; CEL (BIND) [PMID 15546613].
JUN interacts with CELSR1 (BIND) [PMID 15546613]; CENPE (BIND) [PMID 15546613]; CENPF (IntAct) [PMID 25609649]; CENPN (BIND) [PMID 15546613]; CENPQ (BioGRID) [PMID 33961781]; CEP250 (BIND) [PMID 15546613]; CFAP20 (IntAct) [PMID 25609649]; CFAP298 (BioGRID) [PMID 35271311]; CFL1 (IntAct) [PMID 25609649]; CFTR (IntAct) [PMID 36012204]; CGAS (BIND) [PMID 15546613]; CGGBP1 (IntAct) [PMID 25609649]; CHAF1A (IntAct) [PMID 25609649]; CHAF1B (IntAct) [PMID 25609649]; CHAMP1 (IntAct) [PMID 25609649]; CHCHD3 (IntAct) [PMID 25609649]; CHD3 (IntAct/BioGRID) [PMID 21196933, 25609649]; CHD4 (IntAct) [PMID 25609649]; CHEK1 (IntAct) [PMID 25609649]; CHL1 (IntAct) [PMID 20195357]; CHMP1B (BIND) [PMID 15546613]; CHTOP (IntAct) [PMID 25609649]; CIC (BioGRID) [PMID 29844126]; CIRBP (IntAct) [PMID 25609649]; CITED1 (BIND/IntAct) [PMID 10327051, 15546613].
JUN interacts with CITED2 (BIND) [PMID 15546613]; CKAP2 (IntAct) [PMID 25609649]; CKAP4 (IntAct) [PMID 25609649]; CKAP5 (IntAct) [PMID 25609649]; CKB (IntAct) [PMID 25609649]; CKMT1A (IntAct) [PMID 25609649]; CKMT1B (IntAct) [PMID 25609649]; CKS2 (BIND) [PMID 15546613]; CLASP2 (BIND) [PMID 15546613]; CLDN12 (BIND) [PMID 15546613]; CLEC3A (IntAct/BioGRID) [PMID 28514442, 33961781]; CLIC1 (IntAct) [PMID 25609649]; CLINT1 (BioGRID) [PMID 14675752]; CLN5 (BIND) [PMID 15546613]; CLPX (HPRD) [PMID 15530430]; CLTC (IntAct) [PMID 25609649]; CLU (BIND) [PMID 15546613]; CMAS (IntAct) [PMID 25609649]; CMSS1 (IntAct) [PMID 25609649]; CNGB3 (BIND) [PMID 15546613]; CNOT1 (IntAct) [PMID 25609649]; CNOT3 (BIND) [PMID 15546613]; CNOT4 (BIND) [PMID 15546613]; CNR1 (BIND) [PMID 15546613]; CNTNAP2 (BIND) [PMID 15546613].
JUN interacts with COG6 (IntAct) [PMID 25609649]; COLEC10 (HPRD) [PMID 16236267]; COP1 (BIND/IntAct/BioGRID/HPRD) [PMID 12615916, 14739464, 15546613, 15994960, 25117710, 25609649 and 6 more]; COPA (IntAct) [PMID 25609649]; COPB1 (IntAct) [PMID 25609649]; COPB2 (IntAct) [PMID 25609649]; COPG1 (IntAct) [PMID 25609649]; COPS2 (IntAct/BioGRID) [PMID 16045761, 25609649]; COPS3 (IntAct) [PMID 25609649]; COPS4 (IntAct) [PMID 25609649]; COPS5 (IntAct/BioGRID/HPRD) [PMID 8837781, 10766246, 20093369, 25609649]; COPS6 (IntAct/BioGRID) [PMID 25609649, 26237449]; COPS7A (IntAct) [PMID 25609649]; COPZ2 (BIND) [PMID 15546613]; CORO1C (IntAct) [PMID 25609649]; CORO7 (BioGRID) [PMID 24768539]; COX5B (BIND) [PMID 15546613]; CPNE1 (BIND) [PMID 15546613]; CPNE2 (IntAct) [PMID 25609649]; CPOX (IntAct) [PMID 25609649]; CPSF2 (IntAct) [PMID 25609649]; CPSF3 (IntAct) [PMID 25609649]; CPSF6 (IntAct) [PMID 25609649]; CPSF7 (IntAct) [PMID 25609649]; CRAT (BIND) [PMID 15546613].
JUN interacts with CRBN (BioGRID) [PMID 29748389, 30458989]; CRCT1 (IntAct) [PMID 32814053]; CREB1 (BIND/IntAct/BioGRID) [PMID 2138276, 15546613, 25609649]; CREB3 (IntAct/BioGRID) [PMID 20195357]; CREB5 (BIND/IntAct/BioGRID/HPRD) [PMID 8440710, 12805554, 24981860, 25609649, 26186194, 26496610 and 3 more]; CREBBP (BioGRID/HPRD) [PMID 8028671, 9659924, 9786917, 10327051, 15994313, 17296604 and 1 more]; CREBZF (BIND) [PMID 12805554]; CREM (BIND) [PMID 12805554]; CRIP1 (BIND) [PMID 15546613]; CRKL (IntAct) [PMID 25609649]; CRLF3 (IntAct) [PMID 25609649]; CRNKL1 (IntAct) [PMID 25609649]; CSDE1 (IntAct) [PMID 25609649]; CSE1L (IntAct) [PMID 25609649]; CSF2 (BIND) [PMID 15546613]; CSK (BioGRID) [PMID 16740711, 19818398]; CSNK1A1 (IntAct) [PMID 25609649]; CSNK1A1L (IntAct) [PMID 25609649]; CSNK1D (IntAct) [PMID 25609649]; CSNK1E (BIND/IntAct) [PMID 15546613, 25609649]; CSNK2A1 (BIND/IntAct/BioGRID/HPRD) [PMID 9685505, 12628923, 15546613, 25609649]; CSNK2A2 (IntAct) [PMID 25609649]; CSNK2B (IntAct) [PMID 25609649]; CSRP1 (BIND) [PMID 15546613]; CSRP2 (IntAct) [PMID 25609649].
JUN interacts with CSTB (IntAct) [PMID 25609649]; CSTF3 (BIND) [PMID 15546613, 15806162]; CTAG1B (BIND) [PMID 15546613]; CTBP2 (IntAct) [PMID 25609649]; CTDSPL (BIND) [PMID 15546613]; CTF1 (BIND) [PMID 15546613]; CTNNA1 (IntAct) [PMID 25609649]; CTNNBL1 (IntAct) [PMID 25609649]; CTSD (BIND) [PMID 15546613, 15806162]; CUL4A (IntAct) [PMID 25609649]; CUL5 (IntAct) [PMID 25609649]; CUX1 (IntAct) [PMID 25609649]; CWC15 (IntAct) [PMID 25609649]; CWF19L1 (IntAct) [PMID 25609649]; CXCL10 (BIND) [PMID 15546613]; CXCL8 (BIND) [PMID 15546613]; CYB5R3 (BIND) [PMID 15546613]; CYC1 (IntAct) [PMID 25609649]; CYP19A1 (BIND) [PMID 15546613, 15688015]; CYP1A1 (BIND) [PMID 15546613, 15688015]; CYP24A1 (BIND) [PMID 15546613]; CYP4A11 (BIND) [PMID 15546613]; CYTH1 (BioGRID) [PMID 33961781]; CYTH2 (BIND) [PMID 15546613]; DAB2 (IntAct) [PMID 15894542].
JUN interacts with DACH1 (IntAct/BioGRID) [PMID 16980615, 17182846, 25609649]; DAP3 (IntAct) [PMID 25609649]; DAPK1 (BIND) [PMID 15546613]; DARS1 (IntAct/BioGRID) [PMID 25609649]; DAXX (BioGRID) [PMID 25019989]; DAZ1 (BIND) [PMID 15546613]; DAZAP1 (IntAct) [PMID 25609649]; DBN1 (IntAct) [PMID 25609649]; DBP (BIND) [PMID 12805554]; DBT (IntAct) [PMID 25609649]; DCAF13 (IntAct/BioGRID) [PMID 24981860, 25609649]; DCAF6 (IntAct) [PMID 25609649]; DCAF7 (IntAct) [PMID 25609649]; DCN (BIND) [PMID 15546613]; DCTN1 (IntAct) [PMID 25609649]; DCTN2 (IntAct) [PMID 25609649]; DCXR (IntAct) [PMID 25609649]; DDA1 (BioGRID) [PMID 37689310]; DDB1 (IntAct) [PMID 25609649]; DDB2 (BIND) [PMID 15546613, 15806162]; DDIT3 (IntAct/BioGRID/HPRD) [PMID 10523647, 23661758]; DDOST (IntAct) [PMID 25609649]; DDRGK1 (IntAct) [PMID 25609649]; DDX1 (IntAct) [PMID 25609649]; DDX11 (BIND) [PMID 15546613].
JUN interacts with DDX17 (IntAct) [PMID 25609649]; DDX18 (BIND/IntAct) [PMID 15546613, 25609649]; DDX20 (IntAct) [PMID 25609649]; DDX21 (IntAct/BioGRID/HPRD) [PMID 11823437, 25609649]; DDX23 (IntAct) [PMID 25609649]; DDX24 (IntAct) [PMID 25609649]; DDX27 (IntAct) [PMID 25609649]; DDX31 (IntAct) [PMID 25609649]; DDX39A (IntAct) [PMID 25609649]; DDX3X (BIND/IntAct) [PMID 15546613, 25609649]; DDX3Y (BIND) [PMID 15546613]; DDX41 (IntAct) [PMID 25609649]; DDX46 (IntAct) [PMID 25609649]; DDX47 (IntAct) [PMID 25609649]; DDX49 (IntAct) [PMID 25609649]; DDX5 (IntAct) [PMID 25609649]; DDX50 (IntAct) [PMID 25609649]; DDX52 (IntAct) [PMID 25609649]; DDX54 (IntAct) [PMID 25609649]; DDX56 (IntAct) [PMID 25609649]; DDX6 (IntAct) [PMID 25609649]; DECR2 (BIND) [PMID 15546613]; DEK (IntAct) [PMID 25609649]; DEPDC5 (BIND/IntAct) [PMID 15546613, 25609649]; DES (IntAct) [PMID 25609649].
JUN interacts with DET1 (BioGRID) [PMID 31155351]; DEUP1 (IntAct/BioGRID) [PMID 26186194, 28514442, 33961781]; DHRS7B (IntAct) [PMID 25609649]; DHX15 (IntAct) [PMID 25609649]; DHX16 (IntAct) [PMID 25609649]; DHX29 (IntAct) [PMID 25609649]; DHX30 (IntAct) [PMID 25609649]; DHX36 (IntAct) [PMID 25609649]; DHX37 (IntAct) [PMID 25609649]; DHX40 (IntAct) [PMID 25609649]; DHX8 (BIND/IntAct) [PMID 15546613, 25609649]; DHX9 (IntAct/BioGRID/HPRD) [PMID 11823437, 25609649]; DIMT1 (IntAct) [PMID 25609649]; DIRAS2 (IntAct) [PMID 25609649]; DIS3 (IntAct) [PMID 25609649]; DKC1 (BIND/IntAct) [PMID 15546613, 25609649]; DLAT (IntAct) [PMID 25609649]; DLD (IntAct) [PMID 25609649]; DLG2 (BIND) [PMID 15546613, 15806162]; DLGAP5 (BIND/IntAct) [PMID 15546613, 25609649]; DLST (IntAct) [PMID 25609649]; DMAP1 (IntAct) [PMID 25609649]; DMC1 (BIND) [PMID 15546613]; DNAJA3 (IntAct) [PMID 25609649]; DNAJB1 (IntAct) [PMID 25609649].
JUN interacts with DNAJB4 (IntAct) [PMID 25609649]; DNAJC13 (IntAct) [PMID 25609649]; DNAJC7 (IntAct) [PMID 25609649]; DNAJC9 (IntAct) [PMID 25609649]; DNALI1 (BIND) [PMID 15546613]; DNASE1L1 (BIND) [PMID 15546613]; DNMT1 (IntAct) [PMID 25609649]; DNMT3L (BioGRID) [PMID 24952347]; DOLK (BIND) [PMID 15546613]; DOLPP1 (BIND) [PMID 15546613]; DPF2 (IntAct) [PMID 25609649]; DPM1 (IntAct) [PMID 25609649]; DPP9 (BIND) [PMID 15546613]; DRG1 (IntAct) [PMID 25609649]; DSG2 (IntAct) [PMID 25609649]; DSTN (IntAct) [PMID 25609649]; DUS2 (IntAct) [PMID 25609649]; DUSP1 (BIND) [PMID 15546613]; DYNC1H1 (IntAct) [PMID 25609649]; DYNC1I2 (IntAct) [PMID 25609649]; DYNC2H1 (IntAct) [PMID 25609649]; E2F1 (BIND) [PMID 11799066, 11799067, 15706352, 15731768]; E2F2 (BIND) [PMID 15546613, 15706352]; E2F3 (BIND) [PMID 15706352]; E2F4 (BIND) [PMID 11799066, 11799067, 15525513, 15706352, 15782160, 15861133].
JUN interacts with EBAG9 (BIND) [PMID 15546613]; EBF3 (IntAct/BioGRID) [PMID 25609649]; EBNA1BP2 (BIND/IntAct) [PMID 15546613, 25609649]; ECH1 (IntAct) [PMID 25609649]; EDF1 (IntAct/BioGRID) [PMID 8164657, 10567391, 16880509]; EEF1A1 (BIND/IntAct) [PMID 15546613, 25609649]; EEF1B2 (IntAct) [PMID 25609649]; EEF1D (IntAct/BioGRID) [PMID 25609649]; EEF1E1 (IntAct) [PMID 25609649]; EEF1G (IntAct) [PMID 25609649]; EEF2 (IntAct) [PMID 25609649]; EFTUD2 (IntAct) [PMID 25609649]; EGFR (BioGRID) [PMID 31444232]; EGLN1 (IntAct) [PMID 25609649]; EGLN3 (IntAct/BioGRID) [PMID 26972000]; EGR1 (BIND/HPRD) [PMID 11278640, 15546613]; EGR2 (BIND) [PMID 11909874, 15546613, 16007074]; EGR3 (BIND) [PMID 11909874]; EHD1 (BIND) [PMID 15546613, 15806162]; EHD3 (BIND) [PMID 15546613]; EIF2A (IntAct) [PMID 25609649]; EIF2AK2 (IntAct) [PMID 25609649]; EIF2B1 (IntAct) [PMID 25609649]; EIF2B3 (IntAct) [PMID 25609649]; EIF2B4 (IntAct) [PMID 25609649].
JUN interacts with EIF2B5 (IntAct) [PMID 25609649]; EIF2S1 (IntAct) [PMID 25609649]; EIF2S2 (IntAct) [PMID 25609649, 32814053]; EIF2S3 (IntAct) [PMID 25609649]; EIF2S3B (IntAct) [PMID 25609649]; EIF3A (IntAct) [PMID 25609649]; EIF3B (IntAct) [PMID 25609649]; EIF3C (IntAct) [PMID 25609649]; EIF3D (IntAct) [PMID 25609649]; EIF3E (IntAct) [PMID 25609649]; EIF3F (IntAct) [PMID 25609649]; EIF3L (IntAct) [PMID 25609649]; EIF3M (IntAct) [PMID 25609649]; EIF4A1 (IntAct) [PMID 25609649]; EIF4A3 (IntAct) [PMID 25609649]; EIF4ENIF1 (BIND) [PMID 15546613]; EIF4G1 (IntAct) [PMID 25609649]; EIF5 (IntAct) [PMID 25609649]; EIF5A (IntAct) [PMID 25609649]; EIF5B (IntAct) [PMID 25609649]; EIF6 (BIND/IntAct) [PMID 15546613, 25609649]; ELAVL1 (IntAct) [PMID 25609649]; ELF3 (HPRD) [PMID 1651323]; ELK1 (BIND) [PMID 15546613]; ELN (BIND) [PMID 15546613].
JUN interacts with ELOB (IntAct) [PMID 25609649]; ELOF1 (HPRD) [PMID 15867431]; ELP1 (IntAct) [PMID 25609649]; EMC4 (BIND) [PMID 15546613, 15688015]; EMD (BIND) [PMID 15546613]; EMG1 (IntAct) [PMID 25609649]; EMILIN2 (BIND) [PMID 15546613]; EN1 (HPRD) [PMID 11551904]; ENO1 (IntAct) [PMID 25609649]; ENO2 (BIND) [PMID 15546613]; ENPP2 (BIND) [PMID 15546613]; EP300 (BIND/IntAct/BioGRID/HPRD) [PMID 10327051, 11689449, 11980644, 12437352, 12471036, 14630807 and 6 more]; EPAS1 (BIND/BioGRID) [PMID 15546613, 23661758, 25879517]; EPB41L3 (IntAct) [PMID 25609649]; EPB41L5 (IntAct) [PMID 25609649]; EPHA3 (BIND) [PMID 15546613]; EPHB4 (IntAct) [PMID 20195357]; EPRS1 (IntAct) [PMID 25609649]; ERBB2 (BIND) [PMID 15546613]; ERC1 (BIND) [PMID 15546613]; ERCC1 (BIND) [PMID 15546613]; ERCC2 (BIND) [PMID 15546613]; ERCC3 (BIND) [PMID 15546613]; ERCC8 (BIND) [PMID 15546613]; ERG (BioGRID/HPRD) [PMID 11278640].
JUN interacts with ERGIC3 (BIND) [PMID 15546613]; ERI3 (IntAct) [PMID 25609649]; ERLIN1 (IntAct) [PMID 25609649]; ERLIN2 (IntAct) [PMID 25609649]; ERO1A (BIND) [PMID 15546613]; ERVW-1 (BIND) [PMID 15546613]; ESR1 (BIND/BioGRID/HPRD) [PMID 11477071, 17317669, 23747343]; ETF1 (IntAct) [PMID 25609649]; ETFA (IntAct) [PMID 25609649]; ETS1 (IntAct/BioGRID/HPRD) [PMID 8557686, 20195357]; ETS2 (BioGRID/HPRD) [PMID 9334186]; ETV1 (BioGRID) [PMID 14550555]; ETV4 (BioGRID) [PMID 16786139]; EWSR1 (IntAct/BioGRID) [PMID 14550555, 24999758, 25609649]; EXD2 (IntAct) [PMID 25609649]; EXOC1 (IntAct/BioGRID) [PMID 28514442, 33961781]; EXOC4 (IntAct) [PMID 25609649]; EXOSC10 (IntAct) [PMID 25609649]; EXOSC2 (IntAct) [PMID 25609649]; EXOSC3 (IntAct) [PMID 25609649]; EXOSC6 (IntAct) [PMID 25609649]; EXOSC7 (IntAct) [PMID 25609649]; EXOSC8 (IntAct) [PMID 25609649]; EXOSC9 (IntAct) [PMID 25609649]; EXT1 (BIND) [PMID 15546613].
JUN interacts with EZR (BIND/IntAct) [PMID 15546613, 25609649]; F7 (BIND) [PMID 15546613]; FAAH (BIND) [PMID 15546613]; FAHD1 (IntAct) [PMID 25609649]; FAM234A (BIND) [PMID 15546613]; FAM3A (BIND) [PMID 15546613]; FAM76B (BioGRID) [PMID 24981860]; FAM98A (IntAct) [PMID 25609649]; FAM98B (IntAct) [PMID 25609649]; FARSA (IntAct) [PMID 25609649]; FARSB (IntAct) [PMID 25609649]; FAS (BIND) [PMID 15546613, 16007074]; FASLG (BIND) [PMID 15546613]; FASN (IntAct) [PMID 25609649]; FAU (IntAct) [PMID 25609649]; FBL (IntAct) [PMID 25609649]; FBLN5 (BioGRID) [PMID 33961781]; FBXL12 (BioGRID) [PMID 17704768]; FBXO11 (IntAct) [PMID 25609649]; FBXO22 (IntAct) [PMID 25609649]; FBXO7 (BIND) [PMID 15546613]; FBXO8 (BIND) [PMID 15546613]; FBXW7 (BIND/BioGRID/HPRD) [PMID 14739463, 16023596, 28036276, 29225075, 29346117, 30044990 and 3 more]; FEN1 (IntAct) [PMID 25609649]; FGF1 (BIND) [PMID 15546613].
JUN interacts with FGF2 (BIND) [PMID 15546613]; FGF4 (BIND) [PMID 15546613, 15806162]; FGFR1 (BIND) [PMID 15546613]; FGFR3 (IntAct) [PMID 32814053]; FGFR4 (BIND) [PMID 15546613]; FHIT (BIND) [PMID 15546613]; FHL1 (IntAct) [PMID 25609649]; FHL2 (IntAct) [PMID 25609649]; FHL3 (IntAct) [PMID 25609649]; FHOD1 (IntAct) [PMID 25609649]; FIGNL1 (IntAct) [PMID 25609649]; FIP1L1 (IntAct) [PMID 25609649]; FKBP4 (IntAct) [PMID 25609649]; FKBP8 (IntAct) [PMID 25609649]; FLI1 (BIND) [PMID 15546613, 15806162]; FLII (IntAct) [PMID 25609649]; FLNA (BIND/IntAct) [PMID 15546613, 25609649]; FLNC (IntAct) [PMID 25609649]; FLRT1 (BIND) [PMID 15546613, 15806162]; FMNL3 (BioGRID) [PMID 33961781]; FMR1 (IntAct) [PMID 25609649]; FNBP4 (IntAct) [PMID 25609649]; FOS (BIND/IntAct/DIP/BioGRID/HPRD) [PMID 2119000, 7816143, 8380166, 8397339, 8440710, 8617242 and 49 more]; FOSB (BIND/IntAct/DIP/BioGRID) [PMID 12805554, 15546613, 22308434, 25609649, 29020630, 33961781 and 1 more]; FOSL1 (BIND/IntAct/DIP/BioGRID/HPRD) [PMID 9160889, 11431474, 11708771, 12805554, 15546613, 15806162 and 5 more].
JUN interacts with FOSL2 (BIND/IntAct/DIP/BioGRID/HPRD) [PMID 9160889, 11708771, 12805554, 20102225, 22308434, 25609649 and 5 more]; FOXD1 (BIND) [PMID 15546613]; FOXM1 (BIND) [PMID 15654331]; FOXN3 (BIND) [PMID 15546613]; FOXO3 (BIND) [PMID 15546613]; FOXP4 (BIND) [PMID 15546613]; FOXRED1 (IntAct) [PMID 25609649]; FRG1 (IntAct) [PMID 25609649]; FSD2 (BioGRID) [PMID 33961781]; FST (BIND) [PMID 15546613]; FTSJ3 (IntAct) [PMID 25609649]; FUS (IntAct) [PMID 25609649]; FUT3 (BIND) [PMID 15546613]; FXR1 (IntAct) [PMID 25609649]; FXR2 (IntAct) [PMID 25609649]; FZD1 (BIND) [PMID 15546613]; FZD8 (BIND) [PMID 15546613, 16007074]; FZR1 (BioGRID) [PMID 33306668]; G3BP1 (IntAct) [PMID 25609649]; G3BP2 (IntAct) [PMID 25609649]; G6PD (BIND) [PMID 15546613]; GABARAP (IntAct) [PMID 25609649]; GABARAPL2 (IntAct) [PMID 25609649]; GAD1 (IntAct) [PMID 20195357]; GADD45G (BIND) [PMID 15546613].
JUN interacts with GAL (BIND) [PMID 15546613, 15806162]; GAL3ST1 (BIND) [PMID 15546613]; GALNT10 (BIND) [PMID 15546613]; GALNT11 (BIND) [PMID 15546613]; GAP43 (BIND) [PMID 15546613]; GAPDH (BIND/IntAct) [PMID 15546613, 25609649]; GARS1 (IntAct) [PMID 25609649]; GART (IntAct) [PMID 25609649]; GATA2 (BioGRID/HPRD) [PMID 11278891]; GATAD2A (IntAct) [PMID 25609649]; GBGT1 (BIND) [PMID 15546613]; GCC1 (BIND) [PMID 15546613]; GCN1 (IntAct) [PMID 25609649]; GDF15 (BIND) [PMID 15546613]; GDI1 (BIND/IntAct) [PMID 15546613, 25609649]; GDI2 (IntAct) [PMID 25609649]; GEMIN4 (IntAct) [PMID 25609649]; GEMIN5 (IntAct) [PMID 25609649]; GFM2 (IntAct) [PMID 25609649]; GFPT1 (IntAct) [PMID 25609649]; GGA1 (IntAct) [PMID 37219487]; GGA2 (IntAct) [PMID 37219487]; GGNBP2 (BIND) [PMID 15546613]; GIPC1 (BIND) [PMID 15546613]; GJA1 (BIND) [PMID 15546613].
JUN interacts with GJB1 (BIND) [PMID 15546613]; GLDC (IntAct) [PMID 25609649]; GLRX (BIND) [PMID 15546613]; GLUD1 (IntAct) [PMID 25609649]; GMPPA (BIND) [PMID 15546613]; GMPS (IntAct) [PMID 25609649]; GNAI1 (IntAct) [PMID 25609649]; GNB1 (IntAct) [PMID 25609649]; GNB1L (IntAct) [PMID 25609649]; GNL3 (IntAct) [PMID 25609649]; GOLGA2 (IntAct) [PMID 25609649]; GOPC (IntAct/BioGRID) [PMID 20195357, 25609649]; GOT2 (IntAct) [PMID 25609649]; GPATCH11 (IntAct) [PMID 25609649]; GPI (BIND/IntAct) [PMID 15546613, 25609649]; GPS1 (BIND/IntAct) [PMID 15546613, 25609649]; GPX4 (IntAct) [PMID 25609649]; GRIA3 (BIND) [PMID 15546613]; GRID1 (BIND) [PMID 15546613, 16007074]; GRIP1 (HPRD) [PMID 11477071]; GRPEL1 (IntAct) [PMID 25609649]; GRWD1 (IntAct) [PMID 25609649]; GSG1 (BIND) [PMID 15546613]; GSK3B (IntAct/DIP/BioGRID) [PMID 1846781, 17215518, 25241761]; GSN (IntAct) [PMID 32814053].
JUN interacts with GSR (IntAct) [PMID 25609649]; GSTP1 (BIND/IntAct) [PMID 15546613, 15806162, 25609649]; GTF2B (BioGRID/HPRD) [PMID 7848298]; GTF2E2 (BIND/BioGRID) [PMID 8628277, 15546613]; GTF2F1 (BioGRID) [PMID 8628277]; GTF2F2 (BioGRID/HPRD) [PMID 8628277]; GTF2H1 (BIND) [PMID 15546613, 15806162]; GTF2I (IntAct) [PMID 25609649]; GTF3C1 (IntAct) [PMID 25609649]; GTF3C5 (IntAct) [PMID 25609649]; GTPBP1 (IntAct) [PMID 25609649]; GTPBP4 (IntAct) [PMID 25609649]; GTSE1 (IntAct) [PMID 25609649]; GYPC (BIND) [PMID 15546613]; GYS1 (IntAct) [PMID 25609649]; GYS2 (IntAct) [PMID 25609649]; H1-0 (IntAct) [PMID 25609649]; H1-1 (IntAct) [PMID 25609649]; H1-10 (IntAct) [PMID 25609649]; H1-2 (IntAct) [PMID 25609649]; H2AC1 (IntAct) [PMID 25609649]; H2AC20 (BIND) [PMID 15546613]; H2AC25 (BIND) [PMID 15546613]; H2AC4 (IntAct) [PMID 25609649]; H2AC6 (BIND) [PMID 15546613].